Gene list: Stomach Female 40-49
Species: Homo sapiens
Database: Enrichr library GTEx Tissues V8 2023
Set type: genes expressed above or below average in a tissue or tissue sample
Resource: https://gtexportal.org/home/

Up-regulated or higher (88):
- A4GNT (alpha-1,4-N-acetylglucosaminyltransferase)
- ADAM28 (ADAM metallopeptidase domain 28)
- AGR2 (anterior gradient 2, protein disulphide isomerase family member)
- AKR1B10 (aldo-keto reductase family 1 member B10)
- AKR7A3 (aldo-keto reductase family 7 member A3)
- ANKRD22 (ankyrin repeat domain 22)
- ANXA10 (annexin A10)
- ARSD (arylsulfatase D)
- ATP4A (ATPase H+/K+ transporting subunit alpha)
- ATP4B (ATPase H+/K+ transporting subunit beta)
- B3GNT3 (UDP-GlcNAc:betaGal beta-1,3-N-acetylglucosaminyltransferase 3)
- B4GALNT3 (beta-1,4-N-acetyl-galactosaminyltransferase 3)
- BAIAP2L1 (BAR/IMD domain containing adaptor protein 2 like 1)
- BARX1 (BARX homeobox 1)
- C9orf152 (chromosome 9 open reading frame 152)
- CA9 (carbonic anhydrase 9)
- CAPN13 (calpain 13)
- CAPN8 (calpain 8)
- CAPN9 (calpain 9)
- CCKAR (cholecystokinin A receptor)
- CCKBR (cholecystokinin B receptor)
- CHIA (chitinase acidic)
- CLDN18 (claudin 18)
- CLIC6 (CLIC family member 6)
- COL2A1 (collagen type II alpha 1 chain)
- CTSE (cathepsin E)
- CXCL17 (C-X-C motif chemokine ligand 17)
- CYP2S1 (cytochrome P450 family 2 subfamily S member 1)
- CYSTM1 (cysteine rich transmembrane module containing 1)
- ERN2 (endoplasmic reticulum to nucleus signaling 2)
- ESRRG (estrogen related receptor gamma)
- FER1L6 (fer-1 like family member 6)
- FMO5 (flavin containing dimethylaniline monoxygenase 5)
- FOXA2 (forkhead box A2)
- FOXA3 (forkhead box A3)
- FOXQ1 (forkhead box Q1)
- FRMD1 (FERM domain containing 1)
- GALE (UDP-galactose-4-epimerase)
- GAST (gastrin)
- GATA5 (GATA binding protein 5)
- GCNT4 (glucosaminyl (N-acetyl) transferase 4)
- GHRL (ghrelin and obestatin prepropeptide)
- GKN1 (gastrokine 1)
- GKN2 (gastrokine 2)
- GPER1 (G protein-coupled estrogen receptor 1)
- GPRC5C (G protein-coupled receptor class C group 5 member C)
- KCNE2 (potassium voltage-gated channel subfamily E regulatory subunit 2)
- LIPF (lipase F, gastric type)
- MCIDAS (multiciliate differentiation and DNA synthesis associated cell cycle protein)
- MECOM (MDS1 and EVI1 complex locus)
- MUC1 (mucin 1, cell surface associated)
- MUC5AC (mucin 5AC, oligomeric mucus/gel-forming)
- MUC6 (mucin 6, oligomeric mucus/gel-forming (gene/pseudogene))
- MYH13 (myosin heavy chain 13)
- NBPF12 (NBPF member 12)
- ONECUT3 (one cut homeobox 3)
- OSBPL7 (oxysterol binding protein like 7)
- PALM3 (paralemmin 3)
- PDILT (protein disulfide isomerase like, testis expressed)
- PGA3 (pepsinogen A3)
- PGA4 (pepsinogen A4)
- PGA5 (pepsinogen A5)
- PGC (progastricsin)
- PIK3C2G (phosphatidylinositol-4-phosphate 3-kinase catalytic subunit type 2 gamma)
- PSCA (prostate stem cell antigen)
- RASSF6 (Ras association domain family member 6)
- RFLNA (refilin A)
- RFX6 (regulatory factor X6)
- SLC26A9 (solute carrier family 26 member 9)
- SLC41A2 (solute carrier family 41 member 2)
- SLC60A1 (solute carrier family 60 member 1)
- SLC9A2 (solute carrier family 9 member A2)
- SLC9A4 (solute carrier family 9 member A4)
- SST (somatostatin)
- SULT1C2 (sulfotransferase family 1C member 2)
- TFF1 (trefoil factor 1)
- TFF2 (trefoil factor 2)
- TMED6 (transmembrane p24 trafficking protein 6)
- TMEM92 (transmembrane protein 92)
- TOX3 (TOX high mobility group box family member 3)
- TPCN2 (two pore segment channel 2)
- TRIM50 (tripartite motif containing 50)
- TRIM73 (tripartite motif containing 73)
- VSIG1 (V-set and immunoglobulin domain containing 1)
- VSIG2 (V-set and immunoglobulin domain containing 2)
- VWA2 (von Willebrand factor A domain containing 2)
- XYLT2 (xylosyltransferase 2)
- ZFPM1 (zinc finger protein, FOG family member 1)
